Organism: Homo sapiens
Source: Probes & Drugs

Targets (11):
- FRK (fyn related Src family tyrosine kinase): inhibitor; biochemical pActivity 6.07
- FLT3 (fms related receptor tyrosine kinase 3): inhibitor; biochemical pActivity 6.33
- MAP3K20 (mitogen-activated protein kinase kinase kinase 20): inhibitor; biochemical pActivity 5.85
- GRK2 (G protein-coupled receptor kinase 2): inhibitor; biochemical pActivity 5.69
- RIPK3 (receptor interacting serine/threonine kinase 3): inhibitor; biochemical pActivity 8.33
- RIPK2 (receptor interacting serine/threonine kinase 2): inhibitor; biochemical pActivity 6.12
- MAP2K5 (mitogen-activated protein kinase kinase 5): inhibitor; biochemical pActivity 7.92
- PDGFRB (platelet derived growth factor receptor beta): inhibitor; biochemical pActivity 5.85
- RIPK1 (receptor interacting serine/threonine kinase 1): biochemical pActivity 9.28
- PRKCZ (protein kinase C zeta): inhibitor; biochemical pActivity 5.82
- PTK6 (protein tyrosine kinase 6): inhibitor; biochemical pActivity 5.78

Compound: GSK840
